Set: PMC4580625-pone.0138726.s006.xlsx-Immune Molecular modules-STAT3 Mod STAT3
Species: Homo sapiens
Database: Enrichr library Rummagene transcription factors
Study: PMC4580625
Set type: gene sets mined from supplementary tables of open-access papers
Resource: https://rummagene.com/

Genes (103):
VPS8 PRKAR1A WIPF2 MTMR3 STAM2 ARHGAP27 FYB1 PACSIN2 XPO6 LIN7A RASSF3 AQP9 SPAG9 SEC14L1 PTBP3 DOCK5 SLC25A44 NEK7 SP1 USP32 MXD1 ALPK1 PTPRC NUP98 NRDC
UBXN2B ECE1 RNF103-CHMP3 DENND5A TOX4 IGSF6 STAT3 OSBPL2 USP6 GMIP TNFRSF10B TET2 RNF24 LAMP2 PPP1R18 ZFYVE16 CANT1 WIPF1 RNF149 CXCR2 ACTN1 PLXNC1 SBNO2 WWP2 SHOC2
PPP1R3B NABP1 ARHGAP26 TNFRSF10D LRP10 HSDL2 EGLN1 PHF20L1 NUMB UBR2 CTBS PICALM ARHGAP30 STAG2 PJA2 MEFV ST3GAL2 RP2 TMEM154 MARK2 SSH2 FBXL5 PAK2 WDFY3 LYN
CSF2RB FMNL1 LRRK2 CFLAR SVIL PREX1 NCF2 NBR1 MSL1 SLC6A6 TNFRSF10C CD46 TECPR2 RALB ST8SIA4 PTEN RAF1 LPCAT2 CHMP3 TNFRSF10A REPS2 STX3 UBN1 ACAP2 HAPSTR1
FNIP1 DENND3 TLR1
